GOBP_GLYCEROL_3_PHOSPHATE_BIOSYNTHETIC_PROCESS
Mus musculus, MSigDB 2026.2.Mm, GO biological process

glycerol-3-phosphate biosynthetic process

Exact source: GO:0046167

Members (5):
Gk, Gk2, Gk5, Pck2, Slc25a35
